Organism: Homo sapiens
Source: Alliance of Genome Resources disease annotations
Evidence codes: IAGP association of genotype and phenotype; IEA electronic annotation

Associated genes (1):
- COQ6 (coenzyme Q6, monooxygenase): implicated, IAGP | implicated via orthology, IEA based on COQ6 (Sce), Coq6 (Dme)

Disease: primary coenzyme Q10 deficiency 6
A primary coenzyme Q10 deficiency that has material basis in an autosomal recessive mutation of the COQ6 gene on chromosome 14q24.3.
Identifier: DOID:0070243
Synonyms: COQ10D6; COQ6-RELATED CONDITION; familial steroid-resistant nephrotic syndrome with sensorineural deafness
Parent terms: is a coenzyme Q10 deficiency disease
